# ZNF771

Organism: Homo sapiens
Source: Enrichr library huMAP
Set type: proteins that physically interact with the named protein or belong to its complex
Resource: http://proteincomplexes.org/

Genes (15):
- LARP7 (La ribonucleoprotein 7, transcriptional regulator)
- RPF2 (ribosome production factor 2 homolog)
- DKC1 (dyskerin pseudouridine synthase 1)
- EBNA1BP2 (EBNA1 binding protein 2)
- RPS5 (ribosomal protein S5)
- TENT4B (terminal nucleotidyltransferase 4B)
- PES1 (pescadillo ribosomal biogenesis factor 1)
- STAU2 (staufen double-stranded RNA binding protein 2)
- MYBBP1A (MYB binding protein 1a)
- LYAR (Ly1 antibody reactive)
- FYTTD1 (forty-two-three domain containing 1)
- RBM28 (RNA binding motif protein 28)
- DHX30 (DExH-box helicase 30)
- ZCCHC3 (zinc finger CCHC-type containing 3)
- IMP3 (IMP U3 small nucleolar ribonucleoprotein 3)
